stereocilia ankle link complex
Mus musculus, Gene Ontology annotations

A complex of proteins that connect growing stereocilia in developing cochlear hair cells, composed of Vlgr1, usherin, vezatin, and whirlin.

Identifier: GO:0002142
Parent terms: is a protein-containing complex; part of stereocilia ankle link
Aspect: cellular component
Evidence codes: IBA biological aspect of ancestor; IDA direct assay

Genes annotated directly (6):
- Adgrv1 (adhesion G protein-coupled receptor V1): part of, IDA PMID:17567809
- Pdzd7 (PDZ domain containing 7): part of, IDA PMID:27525485; IBA
- Ush1c (USH1 protein network component harmonin): part of, IBA
- Ush2a (usherin): part of, IDA PMID:17567809
- Vezt (vezatin, adherens junctions transmembrane protein): part of, IDA PMID:17567809
- Whrn (whirlin): part of, IDA PMID:17567809; IBA
